Sparse eyelashes
Homo sapiens, Human Phenotype Ontology gene annotations

Decreased density/number of eyelashes.

Identifier: HP:0000653
Synonyms: Hypotrichosis of eyelashes; Partial absence of eyelashes; Scant eyelashes; Scanty eyelashes; Thin eyelashes
Parent terms: is a Sparse hair; is a Sparse or absent eyelashes
Child terms with annotated genes: Sparse lower eyelashes (4); Sparse upper eyelashes (1)

Genes with this phenotype in their diseases (80):
- TSR2 (TSR2 ribosome maturation factor): Diamond-Blackfan anemia 14 with mandibulofacial dysostosis (OMIM:300946, 2/2)
- SNRPE (small nuclear ribonucleoprotein polypeptide E): Hypotrichosis simplex (ORPHA:55654, very frequent)
- GTPBP1 (GTP binding protein 1): neurodevelopmental disorder with characteristic facial and ectodermal features and tetraparesis 1 (OMIM:620888, 3/4)
- ODC1 (ornithine decarboxylase 1): Global developmental delay-alopecia-macrocephaly-facial dysmorphism-structural brain anomalies syndrome (ORPHA:544488, frequent); neurodevelopmental disorder with alopecia and brain abnormalities (OMIM:619075, 4/4)
- DSC3 (desmocollin 3): hereditary hypotrichosis with recurrent skin vesicles (OMIM:613102, 4/4)
- DSP (desmoplakin): arrhythmogenic cardiomyopathy with wooly hair and keratoderma (OMIM:605676, 1/2)
- VAC14 (VAC14 component of PIKFYVE complex): Yunis-Varon syndrome (ORPHA:3472, frequent)
- RECQL4 (RecQ like helicase 4): Rothmund-Thomson syndrome type 2 (OMIM:268400, 2/3)
- KANK2 (KN motif and ankyrin repeat domains 2): wooly hair-palmoplantar keratoderma syndrome (OMIM:616099, 7/7)
- ANTXR1 (ANTXR cell adhesion molecule 1): GAPO syndrome (OMIM:230740, 4/4); GAPO syndrome (ORPHA:2067, very frequent)
- NHP2 (NHP2 ribonucleoprotein): dyskeratosis congenita, autosomal recessive 1 (OMIM:224230)
- ALX1 (ALX homeobox 1): frontonasal dysplasia - severe microphthalmia - severe facial clefting syndrome (OMIM:613456, 1/1); Frontonasal dysplasia-severe microphthalmia-severe facial clefting syndrome (ORPHA:306542, frequent)
- SMARCA2 (SWI/SNF related BAF chromatin remodeling complex subunit ATPase 2): blepharophimosis-impaired intellectual development syndrome (OMIM:619293, 11/14)
- EBP (EBP cholestenol delta-isomerase): X-linked dominant chondrodysplasia punctata (ORPHA:35173, occasional); X-linked chondrodysplasia punctata 2 (OMIM:302960)
- HRURF (HR upstream open reading frame): hypotrichosis 4 (OMIM:146550)
- CDH3 (cadherin 3): EEM syndrome (OMIM:225280)
- GTPBP2 (GTP binding protein 2): Jaberi-Elahi syndrome (OMIM:617988, 11/16)
- GJB6 (gap junction protein beta 6): Clouston syndrome (OMIM:129500); KID syndrome (ORPHA:477, frequent); Hidrotic ectodermal dysplasia (ORPHA:189, frequent)
- LPAR6 (lysophosphatidic acid receptor 6): Hypotrichosis simplex (ORPHA:55654, very frequent)
- BLM (BLM RecQ like helicase): Bloom syndrome (ORPHA:125, occasional)
- PUM1 (pumilio RNA binding family member 1): neurodevelopmental disorder with motor abnormalities, seizures, and facial dysmorphism (OMIM:620719, 1/1)
- CWC27 (CWC27 spliceosome associated cyclophilin): metaphyseal chondrodysplasia-retinitis pigmentosa syndrome (OMIM:250410, 2/10)
- TP63 (tumor protein p63): ectrodactyly, ectodermal dysplasia, and cleft lip-palate syndrome 3 (OMIM:604292, 1/6); ankyloblepharon-ectodermal defects-cleft lip/palate syndrome (OMIM:106260); Rapp-Hodgkin syndrome (OMIM:129400, 1/1)
- EDA (ectodysplasin A): X-linked hypohidrotic ectodermal dysplasia (OMIM:305100)
- TWIST2 (twist family bHLH transcription factor 2): Barber-Say syndrome (OMIM:209885, 1/12)
- ITGA3 (integrin subunit alpha 3): epidermolysis bullosa, junctional 7, with interstitial lung disease and nephrotic syndrome (OMIM:614748, 3/3)
- EDNRA (endothelin receptor type A): mandibulofacial dysostosis with alopecia (OMIM:616367, 3/4)
- TYMS (thymidylate synthetase): digenic dyskeratosis congenita (OMIM:620040, 9/9)
- ZMPSTE24 (zinc metallopeptidase STE24): restrictive dermopathy 1 (OMIM:275210, 7/7)
- MAP2K2 (mitogen-activated protein kinase kinase 2): cardiofaciocutaneous syndrome 4 (OMIM:615280, 1/3)
- RNU12 (RNA, U12 small nuclear): craniosynostosis-anal anomalies-porokeratosis syndrome (OMIM:603116)
- DKC1 (dyskerin pseudouridine synthase 1): dyskeratosis congenita, X-linked (OMIM:305000)
- SAT1 (spermidine/spermine N1-acetyltransferase 1): Keratosis follicularis spinulosa decalvans (ORPHA:2340, frequent)
- LRP1 (LDL receptor related protein 1): Keratosis follicularis spinulosa decalvans (ORPHA:2340, frequent)
- SOX18 (SRY-box transcription factor 18): hypotrichosis-lymphedema-telangiectasia-renal defect syndrome (OMIM:137940)
- CLDN1 (claudin 1): Neonatal ichthyosis-sclerosing cholangitis syndrome (ORPHA:59303, very frequent); neonatal ichthyosis-sclerosing cholangitis syndrome (OMIM:607626, 1/2)
- B4GALT7 (beta-1,4-galactosyltransferase 7): B4GALT7-related spondylodysplastic Ehlers-Danlos syndrome (ORPHA:75496, frequent)
- FAM111B (FAM111 trypsin like peptidase B): hereditary sclerosing poikiloderma with tendon and pulmonary involvement (OMIM:615704, 4/8)
- KREMEN1 (kringle containing transmembrane protein 1): ectodermal dysplasia 13, hair/tooth type (OMIM:617392)
- WDR35 (WD repeat domain 35): cranioectodermal dysplasia 2 (OMIM:613610)
- CILK1 (ciliogenesis associated kinase 1): Cranioectodermal dysplasia 6 (OMIM:621337, 4/4)
- GJA1 (gap junction protein alpha 1): oculodentodigital dysplasia, autosomal recessive (OMIM:257850); Autosomal dominant palmoplantar keratoderma and congenital alopecia (ORPHA:1010, very frequent)
- EDAR (ectodysplasin A receptor): ectodermal dysplasia 10A, hypohidrotic/hair/nail type, autosomal dominant (OMIM:129490); ectodermal dysplasia 10B, hypohidrotic/hair/tooth type, autosomal recessive (OMIM:224900, 1/1)
- LSS (lanosterol synthase): Hypotrichosis simplex (ORPHA:55654, very frequent)
- CST6 (cystatin E/M): ectodermal dysplasia 15, hypohidrotic/hair type (OMIM:618535, 2/2)
- KRT71 (keratin 71): hypotrichosis 13 (OMIM:615896, 3/3)
- KRT74 (keratin 74): ectodermal dysplasia 7, hair/nail type (OMIM:614929, 4/4)
- NECTIN1 (nectin cell adhesion molecule 1): cleft lip/palate-ectodermal dysplasia syndrome (OMIM:225060)
- ALX4 (ALX homeobox 4): frontonasal dysplasia with alopecia and genital anomaly (OMIM:613451)
- EPS8L3 (EPS8 signaling adaptor L3): hypotrichosis 5 (OMIM:612841)
- MBTPS2 (membrane bound transcription factor peptidase, site 2): keratosis follicularis spinulosa decalvans, X-linked (OMIM:308800); Keratosis follicularis spinulosa decalvans (ORPHA:2340, frequent)
- TRPS1 (transcriptional repressor GATA binding 1): Trichorhinophalangeal syndrome type 1 (ORPHA:77258, very frequent)
- IKBKG (inhibitor of nuclear factor kappa B kinase regulatory subunit gamma): Incontinentia pigmenti (ORPHA:464, occasional)
- LIPH (lipase H): hypotrichosis 7 (OMIM:604379, 3/3); Hypotrichosis simplex (ORPHA:55654, very frequent)
- LEF1 (lymphoid enhancer binding factor 1): Ectodermal dysplasia 17 with or without limb malformations (OMIM:621224, 2/4)
- NF1 (neurofibromin 1): 17q11.2 microduplication syndrome (ORPHA:139474, occasional)
- FIG4 (FIG4 phosphoinositide 5-phosphatase): Yunis-Varon syndrome (ORPHA:3472, frequent); Yunis-Varon syndrome (OMIM:216340, 1/2)
- DLX4 (distal-less homeobox 4): orofacial cleft 15 (OMIM:616788, 1/2)
- COL11A1 (collagen type XI alpha 1 chain): Marshall syndrome (ORPHA:560, occasional)
- NECTIN4 (nectin cell adhesion molecule 4): ectodermal dysplasia-syndactyly syndrome 1 (OMIM:613573)
- CHD6 (chromodomain helicase DNA binding protein 6): Hallermann-Streiff syndrome (ORPHA:2108, frequent)
- BANF1 (barrier to autointegration nuclear assembly factor 1): Nestor-Guillermo progeria syndrome (OMIM:614008, 2/2)
- SPINK5 (serine peptidase inhibitor Kazal type 5): Netherton syndrome (OMIM:256500, 10/10); Netherton syndrome (ORPHA:634, frequent)
- EDARADD (EDAR associated via death domain): ectodermal dysplasia 11B, hypohidrotic/hair/tooth type, autosomal recessive (OMIM:614941); ectodermal dysplasia 10A, hypohidrotic/hair/nail type, autosomal dominant (OMIM:129490); ectodermal dysplasia 10B, hypohidrotic/hair/tooth type, autosomal recessive (OMIM:224900, 1/1)
- POLR3A (RNA polymerase III subunit A): Wiedemann-Rautenstrauch syndrome (OMIM:264090)
- RMRP (RNA component of mitochondrial RNA processing endoribonuclease): cartilage-hair hypoplasia (OMIM:250250)
- KRT25 (keratin 25): wooly hair, autosomal recessive 3 (OMIM:616760)
- DPH1 (diphthamide biosynthesis 1): developmental delay with short stature, dysmorphic facial features, and sparse hair 1 (OMIM:616901, 8/8)
- DPH5 (diphthamide biosynthesis 5): neurodevelopmental disorder with short stature, prominent forehead, and feeding difficulties (OMIM:620070, 1/5)
- RNU4ATAC (RNA, U4atac small nuclear): microcephalic osteodysplastic primordial dwarfism type I (OMIM:210710)
- DOLK (dolichol kinase): DK1-congenital disorder of glycosylation (OMIM:610768, 1/4)
- IRX5 (iroquois homeobox 5): craniofacial dysplasia - osteopenia syndrome (OMIM:611174, 2/2)
- ST14 (ST14 transmembrane serine protease matriptase): autosomal recessive congenital ichthyosis 11 (OMIM:602400, 1/1)
- MPLKIP (M-phase specific PLK1 interacting protein): trichothiodystrophy 4, nonphotosensitive (OMIM:234050)
- NOP10 (NOP10 ribonucleoprotein): dyskeratosis congenita, autosomal recessive 1 (OMIM:224230)
- DSG4 (desmoglein 4): Hypotrichosis simplex (ORPHA:55654, very frequent); hypotrichosis 6 (OMIM:607903, 2/6)
- APCDD1 (APC down-regulated 1): Hypotrichosis simplex (ORPHA:55654, very frequent)
- GJB2 (gap junction protein beta 2): ichthyosis, hystrix-like, with hearing loss (OMIM:602540, 1/1); KID syndrome (ORPHA:477, frequent); autosomal dominant keratitis-ichthyosis-hearing loss syndrome (OMIM:148210, 1/1)
- LTV1 (LTV1 ribosome biogenesis factor): inflammatory poikiloderma with hair abnormalities and acral keratoses (OMIM:620199, 4/4)
- RPL21 (ribosomal protein L21): Hypotrichosis simplex (ORPHA:55654, very frequent)

Genes in whose patients this phenotype was looked for and not seen (3):
- APCDD1 : hypotrichosis 1 (OMIM:605389, 0/19)
- LPAR6 : hypotrichosis 8 (OMIM:278150, 0/14)
- RECQL4 : rapadilino syndrome (OMIM:266280, 0/13)

Further genes annotated to more specific terms (3):
FLNA, SF3B4, TCOF1
